Pathway: L-carnitine biosynthesis
Species: Homo sapiens
Database: HumanCyc, ConsensusPathDB

Genes (3):
- ALDH9A1 (aldehyde dehydrogenase 9 family member A1)
- BBOX1 (gamma-butyrobetaine hydroxylase 1)
- TMLHE (trimethyllysine hydroxylase, epsilon)
